# histone H3K23 ubiquitin ligase activity

Organism: Canis lupus familiaris
Source: Gene Ontology annotations
Aspect: molecular function
Evidence codes: IEA electronic annotation

Catalysis of the transfer of a ubiquitin molecule to histone 3 at the lysine-23 residue.

Genes annotated directly (2):
- HLTF (helicase like transcription factor): enables, IEA
- UHRF1 (ubiquitin like with PHD and ring finger domains 1): enables, IEA

Identifier: GO:0140234
Parent terms: is a histone H3 ubiquitin ligase activity
